Organism: Homo sapiens
Source: Harmonizome dataset Reactome Pathways 2014
Set type: pathway

Genes (30):
AKAP5 AP2A1 AP2A2 AP2B1 AP2M1 AP2S1 CACNG2 CACNG3 CACNG4 CACNG8 CAMK2A CAMK2B CAMK2D CAMK2G DLG1 DLG4 EPB41L1 GRIA1 GRIA2 GRIA3 GRIA4 GRIP1 GRIP2 MDM2 MYO6
NSF PICK1 PRKCA PRKCB PRKCG

Set: Trafficking of AMPA receptors
Link: http://www.reactome.org/PathwayBrowser/#/R-HSA-399719
